Disease: Leri-Weill dyschondrosteosis
Species: Homo sapiens
Database: DisGeNET, all sources
UMLS: C0265309
Class: Disease or Syndrome

Score 0.3 or more (1):
- SHOX (SHOX homeobox)

Score 0.1 to 0.3 (1):
SHOX2

Score below 0.1, mostly text-mined (8):
F2R, NR1I2, SLC52A2, PWAR1, FGFR3, SRY, NPR2, FOXD3
